threonyl-tRNA aminoacylation
Macaca mulatta, Gene Ontology annotations

The process of coupling threonine to threonyl-tRNA, catalyzed by threonyl-tRNA synthetase. The threonyl-tRNA synthetase is a class-II synthetase. The activated amino acid is transferred to the 3'-OH group of a threonine-accetping tRNA.

Identifier: GO:0006435
Parent terms: is a tRNA aminoacylation for protein translation
Aspect: biological process
Evidence codes: IEA electronic annotation

Genes annotated directly (1):
- TARS1 (threonyl-tRNA synthetase 1): involved in, IEA
